Organism: Mus musculus
Source: Gene Ontology annotations
Aspect: molecular function
Evidence codes: IBA biological aspect of ancestor

Genes annotated directly (2):
- Slc35d1: enables, IBA
- Slc35d2 (solute carrier family 35, member D2): enables, IBA

GO term: UDP-N-acetylgalactosamine transmembrane transporter activity
Enables the transfer of a N-acetylgalactosamine from one side of a membrane to the other. N-acetylgalactosamine is a substance composed of N-acetylgalactosamine, a common structural unit of oligosaccharides, in glycosidic linkage with uridine diphosphate.
Identifier: GO:0005463
Parent terms: is a pyrimidine nucleotide-sugar transmembrane transporter activity
